# HDR Thru Single Strand Annealing (SSA) R-HSA-5685938

Organism: Homo sapiens
Source: Enrichr library Reactome 2022
Set type: genes taking part in a curated pathway
Resource: https://reactome.org/download-data

Genes (37):
- ABL1 (ABL proto-oncogene 1, non-receptor tyrosine kinase)
- ARTN (artemin)
- ATM (ATM serine/threonine kinase)
- ATRIP (ATR interacting protein)
- BARD1 (BRCA1 associated RING domain 1)
- BLM (BLM RecQ like helicase)
- BRCA1 (BRCA1 DNA repair associated)
- BRIP1 (BRCA1 interacting DNA helicase 1)
- DNA2 (DNA replication helicase/nuclease 2)
- ERCC1 (ERCC excision repair 1, endonuclease non-catalytic subunit)
- ERCC4 (ERCC excision repair 4, endonuclease catalytic subunit)
- EXO1 (exonuclease 1)
- HUS1 (HUS1 checkpoint clamp component)
- KAT5 (lysine acetyltransferase 5)
- MRE11 (MRE11 double strand break repair nuclease)
- POLR1A (RNA polymerase I subunit A)
- POLR1B (RNA polymerase I subunit B)
- RAD17 (RAD17 checkpoint clamp loader component)
- RAD50 (RAD50 double strand break repair protein)
- RAD51 (RAD51 recombinase)
- RAD52 (RAD52 DNA repair protein)
- RAD9A (RAD9 checkpoint clamp component A)
- RAD9B (RAD9 checkpoint clamp component B)
- RBBP8 (RB binding protein 8, endonuclease)
- RFC2 (replication factor C subunit 2)
- RFC3 (replication factor C subunit 3)
- RFC4 (replication factor C subunit 4)
- RFC5 (replication factor C subunit 5)
- RHNO1 (RAD9-HUS1-RAD1 interacting nuclear orphan 1)
- RMI1 (RecQ mediated genome instability 1)
- RMI2 (RecQ mediated genome instability 2)
- RPA3 (replication protein A3)
- RRAD (RRAD, Ras related glycolysis inhibitor and calcium channel regulator)
- SERPINA2 (serpin family A member 2 (gene/pseudogene))
- TOP3A (DNA topoisomerase III alpha)
- TOPBP1 (DNA topoisomerase II binding protein 1)
- WRN (WRN RecQ like helicase)
